CSRNP1 (cysteine and serine rich nuclear protein 1)
Homo sapiens, ChEA3 tissue library, upper GI

Content: genes co-expressed with the factor in samples of this tissue

Co-expressed genes (300):
JUNB, SOCS3, LAG3, NRROS, CTB-159G17.3, KLF9, PCDHGA12, OPN1SW, LIPJ, CASQ2, PCDHGC5, ARID5A, ZFP36, GEM, AOX1, RPS23P7, RP11-320L11.2, HRCT1, EPAS1, USP44, RP11-760D2.13, RP11-64B16.2, SCARA5, MICOS10-NBL1, ADAMTS15,
SLC1A7, ASIP, THBD, IGHV3-13, CTSG, AP000654.5, RPL5P1, RP5-972B16.2, DYNLL1P3, RP11-1217F2.9, PGAM4, YME1L1P1, BDH2P1, RP5-1119A7.11, RP11-261C10.8, DNAJC19P9, CTAGE9, TRIM60, FKBP4P6, RP11-972K6.1, CD2, MEDAG, RBM22P3, TNFSF12-TNFSF13, PNRC2P1,
IL4R, ZHX3, BANF1P3, RAB43P1, CSNK2A3, INSRR, YWHAZP3, ARPC3P1, C3, SUDS3P1, CTD-2192J16.24, PTGIS, RPL10AP1, NXPH3, SGK1, KRT8P39, RP11-544O24.2, NFATC1, FBXL14, CLEC4G, MT1JP, GPX3, PNPLA6, GSN, HSPB8,
NPR1, ITGA5, S100A1, RP11-849F2.10, C7, FBXW8, LONRF1, RP4-612B15.2, TGFBR2, CASZ1, SELP, INMT, FCGR3B, RHOB, FKBP5, RILP, ZNF221, RP3-354N19.3, ZNF416, SPATA25, RGL4, PRH1-PRR4, IFRD2, CLEC16A, PODN,
RP6-159A1.2, KCNA3, UBE3AP2, RP11-364B14.3, CHIA, ANKRD26P3, STAT3, PLAAT5, RP11-259P15.1, MYOC, DGCR8, ITGA7, MCCC1, TMEM52, ARHGEF37, RP11-766F14.2, GAPDHP64, ZNF322P1, PKD1, MTCO3P22, BRD2, KL, NAPSA, IER2, RTL1,
MFGE8, HTR2B, EEF1GP1, BCL7B, ACTN2, FZD9, ACTL6B, PARD6A, KRT18P4, HCRTR1, NUDT18, ZNF106, RP11-232D9.2, CATSPERQ, TNFSF13B, NLRC5, CH17-39B16.5, GATD3, EHBP1L1, RIN2, GFPT2, MED13L, MCM9, CCDC85A, MON1B,
ZBTB16, ZFYVE26, BCL3, ACSS3, BMS1P8, RP11-163O19.16, RIMS3, TLN1, PCDHAC1, ARHGEF2, HGSNAT, RP11-760D2.7, NFKBIB, MCL1, ZSWIM5, AZGP1, CRISPLD2, NIBAN1, TNXB, LRP1, SRSF5, LILRA4, RP6-218J18.2, GRB10, AMOTL2,
CDKN1A, HSPG2, RBSN, COL4A4, MYZAP, MUC12, RP11-1212A22.1, MARF1, TACC1, SPAM1, SORBS1, ZC3H12A, RP11-366L18.1, MYLIP, RP11-958N24.1, F8, TRAF1, HSPD1P1, MAOA, PTPRS, TMEM245, TRAM1L1, RP4-791K14.2, RASSF3, NEDD8-MDP1,
ADAM33, RPL11P5, ANAPC10P1, SLC38A12, AC004076.9, COX20P1, KIAA0513, ADAMTS9, PDCD1, NUAK2, GPR142, H4C9, MAMDC2, RPL4P5, ABCC1, HLA-E, IL1R1, PRUNE2, RP11-417J1.3, SNRPGP15, KLHDC7A, RUBCN, CAMTA2, NPLOC4, ENTREP1,
PACSIN2, IL13RA1, MAP3K3, CBX7, INSR, FOSL2, CDC42BPB, CAPN11, FERMT3, CNN1, USP9YP28, PALLD, XKR4, HMGN2P15, DUSP1, AL049829.1, C1S, FAM219A, RP11-231C18.3, UAP1, NACAP7, UBE2Q2P6, CTSF, H2BP1, HOXD1,
SVIL, FLNC, ITGB3, PER2, RP11-133K1.1, VDAC1P4, EOGT, ITPR1, RP11-536P16.5, RP1-172I22.1, CSRP1, TENT5B, KCND3, DPP9, BCRP2, GVQW1, CCDC3, GADD45B, TPSD1, VPREB3, SPSB1, PGM5, ABTB2, SLC10A4, LMTK1,
WEE1, GALNT15, RP11-6B6.3, PTGS1, CLTRN, RP11-427P5.3, GCNT2P1, ELAPOR1, IGHV3-74, PRSS37, CAMP, RP11-299J3.6, RP11-1109M24.14, IAPP, SYDE2, IGSF11, SERPINA3, MGP, TTLL8, USP19, CTC-550M4.1, DDX3X, ARID5B, ABCD1P3, LDLR
